PD085097
Homo sapiens, Probes & Drugs

Targets (4):
- NR3C1 (nuclear receptor subfamily 3 group C member 1): biochemical pActivity 9.15; cellular pActivity 9.7
- AR (androgen receptor): biochemical pActivity 6.54
- PGR (progesterone receptor): biochemical pActivity 5.85
- NR3C2 (nuclear receptor subfamily 3 group C member 2): biochemical pActivity 6.01
